TMEM131L (Homo sapiens): relations recorded in curated interaction databases

TMEM131L interacts with APOA2 (BioGRID) [PMID 33961781]; APOM (BioGRID) [PMID 33961781]; ASIC4 (BioGRID) [PMID 33961781]; ATP1B3 (BioGRID) [PMID 26186194, 33961781]; ATP1B4 (BioGRID) [PMID 33961781]; BCAP31 (BioGRID) [PMID 34079125]; BRICD5 (BioGRID) [PMID 33961781]; BTNL2 (BioGRID) [PMID 33961781]; BTNL8 (IntAct/BioGRID) [PMID 26186194, 28514442, 33961781]; CANT1 (BioGRID) [PMID 33961781]; CCDC107 (BioGRID) [PMID 33961781]; CD3E (BioGRID) [PMID 33961781]; CD79A (BioGRID) [PMID 33961781]; CEP135 (BioGRID) [PMID 34079125]; CGRRF1 (BioGRID) [PMID 26186194, 33961781]; CHRNA9 (BioGRID) [PMID 26186194]; CHRNB2 (BioGRID) [PMID 33961781]; CKAP4 (BioGRID) [PMID 34079125]; CLEC2D (BioGRID) [PMID 33961781]; CNOT9 (BioGRID) [PMID 29395067]; CSNK1D (IntAct/BioGRID) [PMID 32707033]; CYP19A1 (BioGRID) [PMID 33961781]; DNAJC1 (BioGRID) [PMID 33957083]; DNAJC25 (BioGRID) [PMID 33957083]; DUOXA2 (BioGRID) [PMID 33961781].
TMEM131L interacts with DUSP2 (BioGRID) [PMID 28675297]; EMD (BioGRID) [PMID 34079125]; EVA1B (BioGRID) [PMID 33961781]; FBXO2 (BioGRID) [PMID 33961781]; FBXO6 (BioGRID) [PMID 22268729]; GP9 (BioGRID) [PMID 33961781]; HLA-C (BioGRID) [PMID 33961781]; HLA-DPB1 (BioGRID) [PMID 33961781]; HLA-DQA1 (BioGRID) [PMID 33961781]; HLA-DQB1 (BioGRID) [PMID 33961781]; HLA-DRA (BioGRID) [PMID 26186194]; HLA-DRB1 (BioGRID) [PMID 33961781]; HLA-DRB3 (BioGRID) [PMID 33961781]; HLA-G (BioGRID) [PMID 33961781]; HSD17B11 (BioGRID) [PMID 34079125]; ICOSLG (BioGRID) [PMID 33961781]; IL17RC (BioGRID) [PMID 33961781]; IL9R (BioGRID) [PMID 33961781]; KCNE3 (BioGRID) [PMID 33961781]; KIF11 (IntAct/BioGRID) [PMID 26496610]; KLRD1 (BioGRID) [PMID 33961781]; LRCH1 (BioGRID) [PMID 33961781]; LRP3 (BioGRID) [PMID 33961781]; LRRC59 (BioGRID) [PMID 32788342, 34079125]; LSMEM2 (BioGRID) [PMID 33961781].
TMEM131L interacts with LY86 (BioGRID) [PMID 33961781]; MCOLN3 (BioGRID) [PMID 26186194]; MYC (IntAct) [PMID 21150319]; NLGN3 (IntAct/BioGRID) [PMID 28514442, 33961781]; NRG1 (BioGRID) [PMID 33961781]; OTULINL (BioGRID) [PMID 31056421]; P2RX2 (BioGRID) [PMID 33961781]; PCDHA4 (BioGRID) [PMID 33961781]; PCDHA8 (BioGRID) [PMID 33961781]; PCDHB3 (BioGRID) [PMID 33961781]; PCDHB7 (BioGRID) [PMID 33961781]; PDE3A (BioGRID) [PMID 33961781]; PIGH (BioGRID) [PMID 33961781]; PIGR (BioGRID) [PMID 34638806]; PTCH1 (BioGRID) [PMID 33961781]; PTPRO (BioGRID) [PMID 28675297]; RAB7A (BioGRID) [PMID 34432599]; RNF43 (BioGRID) [PMID 34702444]; RPN1 (BioGRID) [PMID 34079125]; SEC61B (BioGRID) [PMID 34079125]; SEC62 (BioGRID) [PMID 34079125]; SEC63 (BioGRID) [PMID 33957083]; SFTPC (BioGRID) [PMID 33961781]; SFXN4 (BioGRID) [PMID 33961781]; SGCA (BioGRID) [PMID 33961781].
TMEM131L interacts with SLC22A9 (BioGRID) [PMID 33961781]; SSR1 (BioGRID) [PMID 34079125]; ST7 (BioGRID) [PMID 29395067]; SYNE3 (BioGRID) [PMID 34079125]; TCTN2 (BioGRID) [PMID 33961781]; TENT5A (IntAct/BioGRID) [PMID 28514442, 33961781]; TGOLN2 (BioGRID) [PMID 35696571]; TMEM106A (BioGRID) [PMID 33961781]; TMPRSS3 (BioGRID) [PMID 33961781]; TMT1A (BioGRID) [PMID 34079125]; UPK2 (BioGRID) [PMID 33961781]; VAPA (BioGRID) [PMID 34079125]; VIRMA (BioGRID) [PMID 29507755].